GO term: 3-hydroxybutyrate dehydrogenase activity
Species: Mus musculus
Database: Gene Ontology annotations
Description: Catalysis of the reaction: (R)-3-hydroxybutanoate + NAD+ = acetoacetate + H+ + NADH.
Identifier: GO:0003858
Parent terms: is a oxidoreductase activity, acting on the CH-OH group of donors, NAD or NADP as acceptor
Aspect: molecular function
Evidence codes: IBA biological aspect of ancestor; IEA electronic annotation; ISO sequence orthology; ISS sequence or structural similarity

Genes annotated directly (2):
- Bdh1 (3-hydroxybutyrate dehydrogenase, type 1): enables, IEA; IBA; ISO
- Bdh2 (3-hydroxybutyrate dehydrogenase, type 2): enables, IEA; ISS; IBA; ISO
